Organism: Homo sapiens
Source: Harmonizome dataset GO Biological Process Annotations
Set type: biological process
Association: gene-biological process associations from curated gene annotations
Measurement: association by literature curation

Genes (10):
AKT1, CFL1, AKT1S1, CAV3, MTOR, DEPTOR, PTEN, UCN, TSC1, TSC2

Set: negative regulation of cell size
Any process that reduces cell size. (Gene Ontology, GO_0045792)
Link: http://amigo.geneontology.org/amigo/term/GO:0045792
